Organism: Candidozyma auris
Source: Gene Ontology annotations
Aspect: cellular component
Evidence codes: IEA electronic annotation

Genes annotated directly (2):
- CJI97_000932: part of, IEA
- CJI97_002578: part of, IEA

GO term: eukaryotic translation elongation factor 1 complex
A multisubunit nucleotide exchange complex that binds GTP and aminoacyl-tRNAs, and catalyzes their codon-dependent placement at the A-site of the ribosome. In humans, the complex is composed of four subunits, alpha, beta, delta and gamma.
Identifier: GO:0005853
Parent terms: is a protein-containing complex; part of cytoplasm
